GO term: sterol transport
Species: Danio rerio
Database: Gene Ontology annotations
Description: The directed movement of sterols into, out of or within a cell, or between cells, by means of some agent such as a transporter or pore. Sterols are steroids with one or more hydroxyl groups and a hydrocarbon side-chain in the molecule.
Identifier: GO:0015918
Parent terms: is a lipid transport; is a organic hydroxy compound transport
Child terms with annotated genes: cholesterol transport (23); intracellular sterol transport (7)
Aspect: biological process
Evidence codes: IBA biological aspect of ancestor; IEA electronic annotation

Genes annotated directly (3):
- npc1 (Niemann-Pick disease, type C1): involved in, IBA
- star2 (steroidogenic acute regulatory protein 2): involved in, IEA
- npc2.1 (NPC intracellular cholesterol transporter 2, tandem duplicate 1): involved in, IEA

Further genes annotated to more specific terms (21):
- abca5 (ATP binding cassette subfamily A member 5)
- abca7 (ATP binding cassette subfamily A member 7)
- abcd1 (ATP binding cassette subfamily D member 1)
- abcg4a (ATP binding cassette subfamily G member 4a)
- apoa1a (apolipoprotein A1a)
- apoa1b (apolipoprotein A1b)
- apoba (apolipoprotein Ba)
- apobb.1 (apolipoprotein Bb, tandem duplicate 1)
- apobb.2 (apolipoprotein Bb, tandem duplicate 2)
- apoeb (apolipoprotein Eb)
- ldlra (low density lipoprotein receptor a)
- npc1l1 (NPC1-like 1)
- nus1 (NUS1 dehydrodolichyl diphosphate synthase subunit)
- relch (RAB11 binding and LisH domain, coiled-coil and HEAT repeat containing)
- scarb1 (scavenger receptor class B, member 1)
- soat1 (sterol O-acyltransferase 1)
- stab2 (stabilin 2)
- star (steroidogenic acute regulatory protein)
- stard3 (StAR related lipid transfer domain containing 3)
- stard4 (StAR related lipid transfer domain containing 4)
- zgc:162608 (zgc:162608)
